Organism: Homo sapiens
Source: Harmonizome dataset TISSUES Text-mining Tissue Protein Expression Evidence Scores
Set type: tissue
Association: protein-tissue associations from automated text-mining of biomedical literature
Measurement: association by text-mining

Genes (2185):
ACR, ZP3, MSH6, PRM1, PRM2, GNRH1, ADAM2, CATSPER1, SPAM1, ZP2, PLCZ1, LDHC, ACP3, ZP4, VCL, SPAG9, KLK3, SEMG1, SHBG, ALB, ZP1, DAZ2, H1-6, IZUMO1, CSN1S1,
SOD2, DAZ1, GPX4, TNP2, MSMB, CD79A, GPX5, CAT, CATSPER2, DAZL, HSPA2, GPX1, AKAP3, TES, ZPBP, AR, SYCP3, AKAP4, DNTT, TNP1, SEMG2, CRISP1, DPY19L2, EPPIN, AMH,
HSPA9, SYCP1, ACRV1, ODF1, CRISP2, ZAN, H2AC18, H2AC19, H2AC20, CLGN, STRA8, SPO11, ANXA5, DEFB126, ADCY10, PRL, CD9, PGK2, CALM3, CALM2, CALM1, GAPDHS, CCIN, PAEP, DNAH8,
TCP11, CD46, FSHR, PIWIL1, CREM, H3-3B, H3-3A, KCNU1, DNAH9, CFTR, CD52, TEX101, CTRL, H3-7, SPA17, TF, OVGP1, MLH1, ALPG, ALPL, ALPP, H2BC1, SRY, SPATA16, SPEF2,
SERPINA5, USP26, SPACA1, USP9Y, MIF4GD, TSPO, TXNDC2, TUBA1A, SORD, HSD3B1, H4C3, H4C2, H4C1, H4C6, H4C5, H4C4, H4C12, H4C11, H4C9, H4C8, H4C15, H4C14, H4C13, H4C16, SPAG6,
RAD51, IFI30, H2AX, SPINK2, H2BC26, H2BC18, SMCP, H2BC9, H2BC5, BSPH1, CDY1B, CCNA1, SPAG4, ADCY2, SYT6, KLK11, ESR1, PGF, H2BC7, H2BC4, TEKT2, SLC26A8, DDX4, GSTA2, GGN,
GSTA1, WDR20, GSTA3, TSSK2, GSTA4, PCSK4, PKDREJ, RBMY1A1, PIP, TXNDC8, CDY1, ESR2, PLA2G1B, ADAM7, INHA, GOPC, KLK2, IGF1, SNRPN, ACE, OR10A4, GLB1, LTF, NT5E, GAPDH,
SPEM1, DDX25, MGAM, LDHA, HSPA4, VDAC2, CLU, CASP3, RSPH4A, HSFY1, HSFY2, CWC15, CCDC39, CABYR, GSR, SPESP1, CENPV, NASP, CYLC2, SPATA1, SPAG16, IFT122, BRDT, GNPDA1, ACRBP,
SLC9C1, CLDN11, FABP9, H1-7, TEKT4, SYPL1, DNAH5, MEIG1, SPAG11B, AQP7, CD4, PRDM9, DNMT3A, TSPY1, DMRT1, TEKT1, DNMT3L, FRY, MLH3, KLK1, TSSK6, ODF2, AMFR, CATSPER4, CRISP3,
PPP1R7, GUSB, DCXR, FN1, ZFY, CTCF, ACTL7A, TEKT3, OCLN, PAQR7, ACTG1, LAP3, PDHA2, SRC, DDX3Y, NPC2, ACTB, CCNB1, IGF2, SMC1B, TAF7L, SMC3, RBMXL2, LYPD4, PGR,
TSPY3, TSPY10, MACROH2A1, DHRS2, AZGP1, UBE2H, TSKS, WBP2NL, OR1J2, RNASEH2A, PGK1, MSH4, PCNA, RAB3A, INS, RSPH1, CATSPER3, ASTL, TESMIN, GTF2A1L, BAX, PPP1CC, USP49, CALR3, STAR,
SPAG8, CIMAP1A, AURKC, CTCFL, CYLC1, ADAM18, UBE2B, TP53, PAPPA, HEXD, SP3, DECR1, GOT1, SERPINB6, H2AB1, AZU1, HOOK1, DNAJB6, GOT2, CYP4F8, CDK1, MCM8, G6PD, ZPBP2, KIFC1,
PRND, SERPINA4, SPAG5, NPR1, GML, GLIPR1L1, FBXO43, HK1, IZUMO3, PSMA8, TEX11, DNAH14, DNAH12, ZBTB16, SEPTIN12, GUCY2C, FGA, FSCB, PGM1, LEP, PEG3, H2AB2, H2AZ2, ROPN1L, ATM,
MYBL1, IZUMO2, TPI1, PATE2, INCENP, IZUMO4, RNASE1, TPST2, GFRA1, CDH2, CES5A, CNTLN, MEI1, SPACA4, POU5F1, DYNC1H1, H2AC14, H2AC7, H2AC12, H2AJ, SLBP, ACTA1, IGF2R, CCDC40, OAZ3,
ZMYND15, MACROH2A2, TXN, AURKB, MFGE8, H2AC17, ELANE, H2AC11, INSL6, CNTROB, SPAG11A, LHCGR, DNMT1, H2AC8, H2AC4, NAPA, SLC25A31, SELENOS, POU5F1B, DNMT3B, COLEC12, CCNB3, STAG3, UBR2, DKKL1,
SPACA3, LDHB, ROPN1, MGAT4C, MNS1, DDX47, MTHFR, CST8, GGT1, CAPZA3, ELSPBP1, H1-1, PEBP1, RSPH9, PTGDS, PRSS21, RSPH6A, MOV10L1, SPATA18, NECTIN2, SPATA4, TGFB1, B4GALT6, H2BW1, SLPI,
CRAT, PFN3, HSPE1, CD59, UAP1, ADGRG2, CELSR3, ARSA, PLG, SYCP2, ATRN, AGO2, YBX2, PKD1, NDUFAB1, TUBD1, DICER1, EZR, SMC6, SERPINE2, INSL3, PSG2, OR1D2, CDY2A, TJP1,
FASLG, PGC, CST4, ATP11A, NEK2, H1-9P, UBB, LYZ, GPI, GGNBP1, CD55, RFX2, PATE4, DAZ3, AK8, STARD9, OR5K3, STPG2, TMEM42, TNF, TDRD6, MAGEA4, FTL, DRC9, TMEM200C,
TMEM200A, ADAM32, GPER1, SHMT1, MSH5, CDK2, SEM1, GPR83, PTGES, HLA-DQA1, RPAP3, DNASE1, AQP8, F2, TOP2B, NANOG, ITPR1, FTH1, CSNK2A2, ETV5, SPATA12, OR8U3, CYRIA, VSTM2A, TRIQK,
DPY19L3, RASGRF1, UQCRC2, HVCN1, CSNK2B, TERB1, RNASE9, ANOS1, ALG3, ALG11, PSAP, UBC, POLG, SPATA6, IGFBP3, SPAG1, GDF9, RBM44, VDAC3, ATP8B3, RPS27A, SAGE1, POMC, TGM4, GDNF,
LDHAL6A, FUT3, ZNRF4, NOX5, LRRC52, HSPD1, RNASE10, GSTM1, ABO, ADAM5, FSIP2, DSPP, CDIPT, H1-8, BMP15, FMR1, CHM, KATNAL1, HSF2, CASP9, SPATA19, CKM, CSTF2T, IL6, ADAM20,
PKNOX2, LDHAL6B, LBR, HMGB2, HSP90AA1, PARP1, DNAI1, GJA1, NGF, SPATC1, MND1, TRH, YES1, OXCT2, SEMA6B, NPM2, FST, HSF1, ARL4A, DNAH11, GSTM5, SPAG17, DMRTB1, ROS1, RGPD5,
RGPD6, GBA2, SNORA29, IGHV1-8, PHF7, MAU2, SPATA22, RAD21, LYZL4, CXCL1, PER1, SLC2A8, HTN3, TPST1, SLC25A18, NR6A1, SERPINB1, LALBA, CCT8, ZFX, TCFL5, WFDC2, DNALI1, PRDX6, IL1B,
DMC1, ATAD2, SEPTIN5, STATH, PCNT, WFDC10A, SELENBP1, RHCG, INHBA, GOLGA3, TDRD1, NME5, UCHL3, CNR1, MTCL2, DEFB118, FANK1, CDC20, HEXB, KNG1, TUBA3C, H3C13, H3C14, H3C15, NXF2B,
NXF2, ITGA6, SUN3, ANLN, PIAS2, TESK1, KITLG, STARD3NL, NOS3, GSN, SLC26A3, PLA2G7, TSNAX, PSME4, CALR, VAPA, PSMB9, HLA-DQA2, PARP2, UTP14A, MLN, SOHLH2, CNDP2, CA2, TSPY4,
PTMS, KHDRBS1, ESCO2, CTSD, SUN5, ATP6V1E2, AHR, TEX12, COX6B2, CATSPERG, GP2, LRWD1, TRIM37, UBA1, AMELY, CBARP, SPINT3, PPY2P, HORMAD2, CIB3, TGFB3, CENPE, TAF7, DBT, HYAL4,
TYSND1, TDRD7, MDP1, ATP5F1E, PDILT, TRIM27, AMELX, KLK14, PPP1R11, NME8, MTBP, DUSP13B, CTSL, DDX19B, PDIA3, MIS12, CKB, AKAP11, PTGS2, HSPB9, ACTR3, CCR5, PWWP2A, ATP5MK, PREP,
SRD5A2, DNM2, CAPN11, DPP7, TSACC, CDADC1, FLACC1, ACTRT3, SPARC, STK31, TEX14, TSN, PRKACA, PHB1, LGALS7, SPATA17, APOA1, BRCA1, LGALS3BP, PRSS55, TMPRSS12, TSRM, SPINK8, CBY2, THAP4,
NANOS1, DRC7, PPP1R2, MCM3, PRSS8, GPX3, HLA-G, PCDHA3, PPP1CA, POLK, CDSN, LCMT2, FOLH1, SUMO2, TBPL1, FSHB, PIWIL2, AQP9, HSPA8, FAAH, DHH, HSPA1B, TAF1, HLA-C, BSG,
MICAL2, PRSS42P, ADAD1, RFX4, GSTT4, AK1, GSTT1, HSD17B6, RNF212, OLA1, SLC2A14, AKAP1, IPO5, SMC5, SH3BP5, CAST, TDRP, B4GALNT4, FAM111A, UBE2D2, CIMAP2, PRSS45P, CCER1, POTED, POTEB,
MIR3118-1, CHTF18, UPK3A, AKT1, H1-10, CXCL8, PSG8, CMTM2, ANPEP, PARG, ANK1, SPP1, ATP2B4, RUNX1T1, RDH14, TMEM225, SPATA25, XRCC1, PRKN, DLK1, PLAGL1, TDRD5, FTMT, RXFP1, RACGAP1,
DPPA3, DACT1, PXT1, ATP6V1G1, PACRG, ZNF35, TRPC3, ATP6V0D1, PICK1, LCN6, CD81, CCNB2, PRSS37, MTFR2, CYP19A1, NAA10, TOPBP1, GK2, ESPN, KLK13, ISM1, TET3, SUMO3, PABPC1, DAZAP1,
UPK1B, PSMC3IP, ASF1B, BDH2, ITPRID2, RBM7, CDC25A, SPANXA1, SPANXA2, LIG3, ALKBH4, INPP5B, CATSPERB, NR0B1, SPINT4, ACHE, BORA, CAPZB, TRPC6, FYN, DNAL4, HDAC1, TAF1L, PZP, AMHR2,
TTLL5, NME2, KLHL2, DNAAF11, OGG1, FURIN, GC, HLA-DPB1, DYNLT1, DDHD1, PATE3, CENPB, SLURP1, BMP8B, CAPRIN2, APLP2, SP100, ADGRA3, CPEB1, HPGDS, NSF, MYLK, F11R, ATP6V1G3, DDX6,
ZNF169, SERPINA6, MMUT, CST3, ZFP42, POLR3D, UBE2A, FGFR3, RAPGEF4, TBP, PON1, UTY, SCGB1A1, IL1A, PUM2, TMEM95, KCNMA1, MRC1, SLC6A7, PSMA1, CUL4B, PCLAF, AGTR2, PLAU, KDM3A,
ENO1, IGSF8, MDH2, TSSK4, CALCA, RAB13, CDC6, PSG11, GTF2A2, DEGS2, SLC9A3, MON1B, ASIC4, SOHLH1, RUSC2, PKD2, GAN, PBX4, ADAM12, RPS4Y2, MDH1, ZNF778, RNF8, RIMBP3, GLIPR1L2,
HPS1, CTSC, FETUB, EPS8, SPEF1, PKM, NPM3, ADAM28, CLDN3, DPP4, LPO, SNAP29, ITPR3, PTGER2, ITGA2, SPATA33, HLA-A, KCNK5, MYCBP, CEP192, SUMO1, TPGS1, FUT5, GDPD4, CTTN,
PLK1, KNL1, SPANXD, TAC3, ENO4, ADM, DYNLT2, PLA2G2C, RNF17, SAA2, GANC, TM9SF2, MIR1244-1, ADCY3, PLXNA1, CHDH, DYNC1LI2, LMNB1, TAF4, TDRKH, FUCA1, SPATA20, CANX, PDE5A, EXT1,
PLAT, GNRHR, PGRMC1, SLC9B2, RBP1, MED29, ENKUR, CEP135, CDKN2D, OR4Q3, TRIM26, MNX1, FBXO5, AFP, HSPA5, AGPS, MTA1, DRC5, SERPINC1, AKR1B1, TUBGCP2, BZW1, TIMP2, PPM1B, SHCBP1L,
TFAM, HNRNPDL, TMOD4, HYDIN, MME, BEGAIN, MIF, GCNT2, TTC29, NR5A1, B2M, RARA, HBG2, LETM2, KIF27, C3, KPNA6, PTPN3, PROK2, LMNB2, PLA2G2A, BCL2L1, MIXL1, NUPR1, ANGPTL6,
HEXA, SLC24A1, HFM1, TSC22D3, SEPTIN7, ATP1A4, ESD, UMOD, PRKCA, RFX1, MTRR, GCNT4, KLHDC3, TGM1, CR1, MAK, FGFR2, MAN2B2, OXTR, PRM3, CST1, ASGR2, HYAL2, NECTIN1, GTF2A1,
PSMF1, QTMAN, MAP4, ADAM21, LGALS3, DLD, DMPK, SPDYA, IGFBP2, CTNNB1, PRKAR2B, MANBA, HSPA1L, CDC25C, NSUN7, TJP2, PI3, KLHL8, SPIN1, B4GALT1, PRSS1, CHRFAM7A, ARPC4, ASGR1, POTEF,
GOLGA6B, GOLGA6A, CFAP91, KLHL10, CBLL2, CS, CREB1, TERT, TMEM190, LMAN1, GH1, TBCEL, SLC2A3, CNOT6, RNF32-DT, NPPC, SERPINF2, NAXE, TRIP12, CADM1, LCN9, BUB1, MYO19, STRBP, LGR4,
HUWE1, CASP8, PSMG3, CPQ, UBE2N, PARK7, MSH2, BBOX1, CRISPLD1, RHOB, FUT4, CLCN3, LYAR, PPP1CB, DNAJC4, WRNIP1, IDH2, F3, RNF139, ERVW-1, SAA1, PRLR, GP5, CSF2, NME1-NME2,
CYP17A1, PRRC2A, XPNPEP3, C1QBP, SEBOX, EXO1, GMCL1, TAP2, ANXA1, TAF5, NOTCH1, PPP1R42, RANBP1, PSG1, EXT2, CDC42, GHRL, PSMA6, SKAP2, LYZL6, RBSN, ALKBH5, RAB5C, USP8, CTSB,
DSE, ATP6V1B1, HECW2, CYP2E1, NUCLEOLIN, PTH1R, GAL3ST1, BNC1, IGH, CTSH, CDV3, DCTN1, KLKB1, NANOS3, RPS6KA2, SELENOW, CYP1A1, EGFR, SPINK13, CCNA2, TAC4, KATNAL2, SOX17, DEFB1, HSPB8,
PRDX5, RYR1, TPPP2, CDK18, AGA, PMS2, LYZL1, GCNT1, DCP1A, RPS4Y1, IFT20, FLOT2, SBF1, IFT74, GPX2, CFB, PRSS3, PTPA, PSMC3, AASDHPPT, THOC7, HSPA1A, STARD6, PDZRN4, P2RX1,
ABCB9, TYRO3, AKR1C3, MUC4, NOL6, HSPA4L, PSMD8, MLX, DDX23, PSMA3, OVCH2, HSP90B1, PAIP2, BPTF, HIBADH, IGHV1-2, STX2, NANOS2, ANXA4, ESX1, PNPT1, NAT8, TEKT5, TCP10L2, SPAG7,
PENK, RNF32, SOX9, ASB4, P2RX2, SHKBP1, ARHGAP1, PDHA1, ASB17, TOP1, HSD17B1P1, ISYNA1, CBX3, UBAP2L, XRRA1, RBMXL1, CLDN1, CST6, BMP8A, ADAM15, NCR3, SERAC1, WFDC8, PKLR, TNK2,
KCND1, SUV39H1, SPANXB1, BLOC1S2, STRC, STRCP1, KIF3A, UQCRC1, FHL5, GATA4, REC8, TUBA4A, DCHS2, TRAM1, SEC23IP, STK11IP, IFITM2, PGAP1, STMN1, SMN1, VDAC1, LGALS4, TRIM38, TROAP, NUMA1,
MOSPD2, LEPR, MAGEA9B, MAGEA9, CMTM6, SDCBP, WDFY2, ATF7IP2, DUSP15, RAN, GLA, COIL, SET, CPLX1, TDRD9, PER2, HDAC9, VCP, SYCE2, RB1, DEFB114, FOXL2, FABP12, HSD17B3, ELP1,
SDAD1, MUC5B, BAZ1A, ACTG2, STON1, AQP3, CENPS, KATNB1, RALGPS2, ATP10D, MTR, PRSS50, CNOT7, TOP3A, ZSCAN12, FGF2, PTCHD3, TUBA3D, ZFP57, CENPA, DNAAF1, TDRD12, SARNP, ART3, RPS6KA3,
CEP131, CST5, MAEL, CUL4A, AMN, CD44, HSPH1, MYO5A, CLNK, UBE2S, SFXN2, XPNPEP1, SLC25A16, PLCB1, H1-2, UBR7, OSCP1, HERC2, KLK6, CERS3, AGO3, ATE1, ATP5F1B, RAB9A, PCBP3,
SLC26A2, ARID4B, SMC2, ESYT3, HRAS, ADCY8, ADAM3A, CCT5, MT-ATP8, GNL2, AHSG, GRTP1, SEPTIN4, DMRT3, PRKDC, C4BPA, DEFB129, RABL2A, RABL2B, MCM9, CYP21A2, CSH2, ZDBF2, CMTM7, MARCKS,
AKAP13, SYT8, IL2, ZW10, NME3, ZNF77, TRIP13, SOX2, LARP1, TOB1, GGT2P, PRNP, SUN1, XPA, CPB1, CSF1, LY6K, PDHX, EFCAB6, MYB, ANAPC13, BUB1B, CEP57, SLC50A1, ORM1,
TBCE, RAPGEF3, NIPBL, RNF4, NUP54, MMEL1, RBMX, TRIM15, PRNT, SLC2A1, NPAS4, TRIM10, POLB, CHEK1, NR2C1, TH, GFER, ERCC4, XPNPEP2, CYP26B1, TCP10L3, ALDOA, DHX8, FANCI, B4GALNT2,
TPM1, AIRE, DPH3, CMTM4, CHRAC1, GSTM3, ATP6V0A2, CCDC33, KIF6, SMN2, CPLX2, ALDH6A1, GRK4, SLC10A6, MSH3, HNRNPC, CST11, FOS, CTSS, PFKM, SCMH1, CAPN12, MAP2, RPS8, PTP4A2,
UBXN11, COL1A1, MLXIPL, VAMP3, ANAPC16, AFDN, IGF1R, CST9, TFPI, CSH1, JMJD6, NT5C1B, SLC26A9, CCND2, PROX2, ACKR1, CPAP, P4HTM, CAMP, LRP8, MTFR1, POP5, ILF3, SEPTIN2, NNAT,
STAB2, ARAF, PIWIL4, MTREX, BYSL, GLIPR2, PRDX4, FUCA2, PTEN, MFF, ARSH, GYPC, MRFAP1, MAD2L2, CLIP1, NPEPPS, WSB2, SP6, ATP6V1E1, POLA1, SLX4, CST2, ARHGDIA, ENO3, B4GALT3,
TRO, B4GALT2, ODC1, SLC39A5, SLCO6A1, MAGEB18, COG7, RANBP17, CHURC1, XPO7, AGTPBP1, PLK4, COG5, AKAP5, APPBP2, PTCH2, CCNY, CCNK, EHD4, CDK12, AGAP2, C11orf58, CETN1, CT45A1, LIN52,
CDK19, ST13, DDAH1, PAIP1, DMWD, INCA1, THOC5, AHSA1, MAGEA8, KDM5B, CDC16, CEP55, ANKRD26, TSR2, MYO6, GALNT10, YY2, TMF1, YAF2, GPAT2, SLC39A8, PAIP2B, SLC39A14, SH3GLB2, HMGB3,
TSPYL2, RPL13A, ESPL1, PPP2R5D, GTPBP2, TPTE2, RAD54B, GTPBP1, SPATA7, PHTF1, TSG101, BASP1, MAL2, RAPGEF5, PKD2L2, ATG4C, SLC25A24, SF3B2, GLCCI1, NLRP14, PRPS1L1, KLC3, OAZ2, TAF10, EPB41L2,
BARD1, RHOXF1, TAF3, EIF4G1, MRGBP, COCH, NDRG1, ANAPC10, CHN1, ABCB8, RHOXF2, TSR1, TAF6, DNAJB13, EHD1, DHDDS, AGO1, PHKA1, NECTIN3, MAN2A2, USP2, CYP4F12, IL31RA, LANCL1, LAMC3,
DDX3X, SLC19A2, GGNBP2, GJB3, POTEI, ACT, TTLL10, PRPS2, ANKRD17, SLC2A12, BMF, DPEP3, MARCHF11, UCHL5, SKIC2, CDYL, PLK2, SDCCAG8, CYP51A1, RYBP, MDC1, HASPIN, MCF2L, ELOVL2, GCOM1,
ST3GAL5, PTER, H1-0, PPP1R10, SPINT2, CABS1, PRPS1, TSSK1B, PAPOLB, TSSK3, CBX1, PSCA, CD63, BRD2, DBI, EEA1, TRIM66, USP1, CENPF, RNF151, RBBP4, MEA1, MORN2, PGPEP1, GPC3,
HLA-F, HCG4P11, RPS10, CDYL2, RXFP2, PATZ1, FMO5, JAM3, MPZL2, STS, TPTE, KDM4B, ALKBH1, MARCHF10, FMO4, ACTA2, NRG1, CHGB, PGAM4, FMO2, SAMD11, NR2C2, RMDN3, NRDC, VCX,
NEK1, PALLD, VCX2, OLFM4, FSIP1, PIAS1, TENT2, UBQLN1, CTNND2, LAMP2, BUB3, STYX, RGS22, VCX3B, ADCYAP1, DUSP22, ARID4A, KRT83, HELLS, UBXN8, KNCN, CREB3L4, CLDN12, LIPE, GNL1,
VCX3A, HERC4, CCND3, UBL4B, SSX2IP, ZFP37, KCNJ16, CAV1, SCARA5, RASD1, CAVIN1, RBM5, MALL, XPO1, RESP18, CD1E, MTMR2, SOX5, ADA, MYH10, CLINT1, APOL1, TRIM69, TESK2, CHD4,
RFPL4A, DDIAS, BRS3, KSR2, RPP30, GZMK, COA8, CD300E, HM13, WIPF3, MLLT6, CSAG3, CSAG2, AVEN, ANXA3, BRD3, ARFRP1, UIMC1, RXRB, NMBR, FOXJ2, KRT9, TAGAP, FMO1, SLC7A2,
ODAD2, MOSPD3, RNPEP, CD244, HCRTR1, PYGO2, INSL4, MBD3L1, GIMAP6, IZUMO1R, USP42, MAP7, BOK, EPS15, ATP10A, SHC2, NUP98, CPEB2, KCNA7, DYRK4, RAD54L2, CEACAM5, ISLR, EQTN, PRPF19,
NAA11, TCEA2, TTLL1, CDK16, CGB7, RAB2A, ZGLP1, CGB5, PHF5A, HSPB3, COPS2, ANXA2, PAQR6, ZWILCH, OR5AC2, WBP2, CGB3, CGB8, GHSR, ANKRD37, LIN9, PMP2, RHOD, MBD3L2, RAE1,
PHF8, OAZ1, FIGNL1, SPMAP2, MTM1, FLOT1, CUL3, KIF3B, P3H4, UBE2J1, TXLNGY, SYCE1, KRT17, NUP62, SPIRE2, LEO1, PDP2, GTF2B, GLIPR1, CDK13, PAFAH1B1, MEIS2, LRP2, KLK4, GPR19,
PRDX2, UTP3, PPP1R16A, PARP4, FGL1, SLC19A3, SUV39H2, AQP11, TEX15, SMARCE1, UBL4A, ACP2, SMARCD2, POMP, UBE2K, TRIP11, GSTZ1, SSNA1, TOX, SPZ1, JAM2, RAB2B, INTS1, CMTM1, DIDO1,
CAGE1, PARP9, SPC24, GPD2, KLK8, KLF1, FSCN1, DSC3, CHML, AP1M1, PFN4, TFPI2, BLM, DRC4, NRG3, SSRP1, MMP8, NTHL1, ENPP3, KDM4D, KALRN, ART5, PLTP, SERPINB11, IPO4,
VPS54, SOX3, HPN, ARHGAP20, SMARCA4, PMCH, CAMK4, CHMP2A, CCNB1IP1, BCL2L10, PDXK, SMOX, CFC1, LNPEP, SULT1E1, MAS1, UBR1, OSBP, GLO1, PDHB, HES4, HTRA2, TGIF2LX, LAMC1, RPSA,
HSPB6, SUFU, COX7A2, MED25, RAD51AP1, SMR3B, TMPRSS2, ADAMTS10, TAF12, SGPL1, GOLPH3, PABPC4, KLF17, OVOL1, LIMK2, HGFAC, BICD2, RPS23, PHLDA1, GDPD5, ST14, CIRBP, RAB11B, LBP, LMBRD1,
F7, IGFBP1, HIP1, IREB2, APEX1, OPLAH, STARD10, KRT6B, SCN3A, ARL17B, NBR2, RPS25, FANCD2, CPSF3, OSBP2, ALMS1, LIMK1, PEX16, MAGI2, GNA13, CETN3, SPOCK2, HBG1, KAT6B, BLTP1,
LSM14A, NUP155, VEZT, CD300LF, MAP2K4, RLN2, SYNE3, AGL, STMN2, SGO2, TALDO1, LPAR5, PTTG1, CP, LCN2, SLC16A7, ADH1A, ZNF165, SGMS2, VAC14, DIABLO, MYH9, THOP1, MIRLET7E, CCNI,
LIG1, CDK14, MBOAT2, GNA12, PEX3, NKX1-1, GOLGA2, PIKFYVE, GNAT3, ADAMTS16, THOC1, TRIM9, HSPB2, ZBTB48, FANCM, MARVELD2, NUCB1, U2AF1, GRPR, PPARGC1B, ENPP2, CASZ1, NR5A2, TDP1, SCLY,
SRPK1, OSTF1, KIF22, CCDC62, MAGEA3, FUT1, RNF6, IL10, MIRLET7D, LMTK2, SSX1, PIAS3, CHGA, TGM3, CTSG, CBS, A2M, IDH3G, PLB1, ARL3, SCGB1D2, CBX2, FCGBP, RBM23, ARHGEF1,
CAV3, UCK1, DLAT, PLAAT3, UCKL1, CFAP410, MS4A1, HNRNPA3, CIZ1, CSTF2, SYNJ2, PEBP4, FEM1B, LNX1, DNAJB1, IDH3A, PUM1, EIF4A3, UXT, TUSC3, HDAC2, BRCA2, YY1, MGST1, CLNS1A,
BCL2, MAP1LC3A, RAI1, MYL12A, ILF2, SOD3, HEMGN, MUC20, RAB5A, H1-5, PMS1, RNF19A, ZFYVE9, NEXN, CD48, PRC1, NCOA4, IDH3B, STK4, SMAD3, H3C7, H3C8, H3C4, H3C12, H3C11,
CADM4, H3C2, TPP2, CPE, UCK2, CREBBP, HSPA14, GLRX3, RECQL5, UNG, MAN1A1, PFN2, PROK1, CDK11A, TLN2, HIP1R, FOXP3, MUS81, FADS1, POLD1, PFN1, MAEA, TTL, PIK3R3, COPB2,
CDK4, TACC2, PIP5K1A, CCL3, CAPN6, RAB43, DDX1, CLDN5, CYTL1, DOLK, PFKFB4, PLAAT5, RAI14, LEMD3, TGFBR1, RING1, ACOX2, ATR, ATRX, PIM2, PGRMC2, PBRM1, SPINT1, NBR1, MAP3K11,
H3C6, COPS5, MUC6, MIR15B, EEF1A1P6, CLPX, MLPH, CAPN5, MARK4, SLC25A37, TACR3, EDC3, MAGEC1, VAMP4, FKBP8, CNGA1, CELA2A, PRP4K, SPRR1B, NUP88, TGIF1, SLC22A20P, INSL5, FDFT1, DGCR8,
GPT, KISS1, KRT6A, DYRK1A, H3C3, H3C10, ABCA2, CCL20, JUN, TLK1, TARP, ISCU, DKK3, H3C1, EP400, KAT5, PIP5K1C, TRA2B, PLBD2, ADCY4, CTNNA2, SLC39A2, ATP8B1, ZYX, PHF13,
SPOCK1, CAMKV, GSX2, CEL, KIF5C, ING2, KISS1R, GIT2, FCGR3A, IRS2, TSGA10, PDE7B, QSOX1, PRSS12, DVL3, LRBA, ADCY7, TACC1, ARPC3, RIOX2, SMC1A, CTNND1, RBMS2, FXR1, SEC63,
SLC15A3, KIF2C, CD209, KIFBP, XYLT2, TKTL1, PHC2, CHD3, NKD1, WIPF2

Gene list: semen
A viscid whitish fluid of the male reproductive tract consisting of spermatozoa suspended in secretions of accessory glands. (BRENDA Tissue and Enzyme Source Ontology, BTO_0001230)
